# temporal bone petrous part

Organism: Mus musculus
Source: Alliance of Genome Resources curated wild-type expression
Aspect: anatomical structure

Genes expressed here (177):
- Tnfaip1: (TS23, RNA in situ) PMID:21267068
- Caly: (TS23, RNA in situ) PMID:21267068
- Mir501: (TS23, RNA in situ) PMID:21267068
- Scn5a: (TS23, RNA in situ) PMID:21267068
- Stard3nl: (TS23, RNA in situ) PMID:21267068
- Fzd9: (TS23, RNA in situ) PMID:21267068
- Pop4: (TS23, RNA in situ) PMID:21267068
- Ndufb2: (TS23, RNA in situ) PMID:21267068
- Fmod (fibromodulin): (TS23, RNA in situ) PMID:21267068
- Eif2b1: (TS23, RNA in situ) PMID:21267068
- Hip1r: (TS23, RNA in situ) PMID:21267068
- Nrf1: (TS23, RNA in situ) PMID:21267068
- Sox9: (TS20, RNA in situ) PMID:9636074
- Mia: (TS23, RNA in situ) PMID:21267068
- Atp6v0a2: (TS23, RNA in situ) PMID:21267068
- Ndufv2: (TS23, RNA in situ) PMID:21267068
- Cops7b: (TS23, RNA in situ) PMID:21267068
- Cebpz (CCAAT/enhancer binding protein zeta): (TS23, RNA in situ) PMID:21267068
- Ssr1: (TS23, RNA in situ) PMID:21267068
- Gpr153: (TS23, RNA in situ) PMID:21267068
- Haus4: (TS23, RNA in situ) PMID:21267068
- Klf2: (TS23, RNA in situ) PMID:21267068
- Sorbs2: (TS23, RNA in situ) PMID:21267068
- Sdc4: (TS23, RNA in situ) PMID:21267068
- Foxi1: (TS23, RNA in situ) PMID:21267068
- Cmtm5 (CKLF-like MARVEL transmembrane domain containing 5): (TS23, RNA in situ) PMID:21267068
- Fcgrt (Fc fragment of IgG receptor and transporter): (TS23, RNA in situ) PMID:21267068
- Crispld1: (TS23, RNA in situ) PMID:21267068
- Tmc1: (TS23, RNA in situ) PMID:21267068
- Psmd9: (TS23, RNA in situ) PMID:21267068
- Mir300: (TS23, RNA in situ) PMID:21267068
- Zfp469: (TS23, RNA in situ) PMID:21267068
- Zc3h18 (zinc finger CCCH-type containing 18): (TS23, RNA in situ) PMID:21267068
- Cd70: (TS23, RNA in situ) PMID:21267068
- Bcl9l: (TS23, RNA in situ) PMID:21267068
- Matn1: (TS23, RNA in situ) PMID:21267068
- Ubxn10: (TS23, RNA in situ) PMID:21267068
- U2af1: (TS23, RNA in situ) PMID:21267068
- Wscd2: (TS23, RNA in situ) PMID:21267068
- Gaa (glucosidase, alpha, acid): (TS23, RNA in situ) PMID:21267068
- Zfp932: (TS23, RNA in situ) PMID:21267068
- Pik3c3: (TS23, RNA in situ) PMID:21267068
- C1qtnf7: (TS23, RNA in situ) PMID:21267068
- H2-T22: (TS23, RNA in situ) PMID:21267068
- Pip4k2b: (TS23, RNA in situ) PMID:21267068
- Slc26a2: (TS23, RNA in situ) PMID:21267068
- Dnajc18: (TS23, RNA in situ) PMID:21267068
- Itga10 (integrin, alpha 10): (TS23, RNA in situ) PMID:21267068
- Stk32b: (TS23, RNA in situ) PMID:21267068
- Boc: (TS21, RNA in situ) PMID:11891987
- Colec12 (collectin sub-family member 12): (TS23, RNA in situ) PMID:21267068
- Tgfbi: (TS23, RNA in situ) PMID:21267068
- Wwox: (TS25, immunohistochemistry) PMID:15026124
- Kcnmb1: (TS23, RNA in situ) PMID:21267068
- Bmp5: (TS22, RNA in situ) PMID:9475750; (TS23, RNA in situ) PMID:21267068
- Mdfi (MyoD family inhibitor): (TS23, RNA in situ) PMID:21267068
- Atp8b2: (TS23, RNA in situ) PMID:21267068
- Foxp2: (TS22, RNA in situ) PMID:26969076
- Plcg2: (TS23, RNA in situ) PMID:21267068
- Acot6: (TS23, RNA in situ) PMID:21267068
- Nexmif: (TS23, RNA in situ) PMID:21267068
- Marchf2: (TS23, RNA in situ) PMID:21267068
- Pop5: (TS23, RNA in situ) PMID:21267068
- Nutf2: (TS23, RNA in situ) PMID:21267068
- Klk7: (TS23, RNA in situ) PMID:21267068
- Adgra3: (TS23, RNA in situ) PMID:21267068
- Sult1c2: (TS23, RNA in situ) PMID:21267068
- Wwp2: (TS23, RNA in situ) PMID:21267068
- Ces1g: (TS23, RNA in situ) PMID:21267068
- Hpse: (TS23, RNA in situ) PMID:21267068
- Ebi3: (TS23, RNA in situ) PMID:21267068
- Col4a6: (TS23, RNA in situ) PMID:21267068
- Cadps2: (TS23, RNA in situ) PMID:21267068
- Cthrc1: (TS23, RNA in situ) PMID:21267068
- Tmem97: (TS23, RNA in situ) PMID:21267068
- Tmem50b: (TS23, RNA in situ) PMID:21267068
- Synpo: (TS23, RNA in situ) PMID:21267068
- Id3: (TS25, RNA in situ) PMID:7547505
- Cldn11: (TS23, RNA in situ) PMID:21267068
- Mospd2: (TS23, RNA in situ) PMID:21267068
- Mettl22: (TS23, RNA in situ) PMID:21267068
- Fkbp11: (TS23, RNA in situ) PMID:21267068
- Tmc3: (TS23, RNA in situ) PMID:21267068
- Lars1 (leucyl-tRNA synthetase 1): (TS23, RNA in situ) PMID:21267068
- Rit1: (TS23, RNA in situ) PMID:21267068
- Epyc (epiphycan): (TS23, RNA in situ) PMID:21267068
- Gale: (TS23, RNA in situ) PMID:21267068
- Spmip6: (TS23, RNA in situ) PMID:21267068
- Copb1 (coatomer protein complex, subunit beta 1): (TS23, RNA in situ) PMID:21267068
- Cul7: (TS23, RNA in situ) PMID:21267068
- Fam163b: (TS23, RNA in situ) PMID:21267068
- Cadm2: (TS23, RNA in situ) PMID:21267068
- Unc5cl: (TS23, RNA in situ) PMID:21267068
- Cytl1: (TS23, RNA in situ) PMID:21267068
- Tgm2: (TS23, RNA in situ) PMID:21267068
- Plekhb1: (TS23, RNA in situ) PMID:21267068
- Rab11fip4: (TS23, RNA in situ) PMID:21267068
- Ets2: (TS23, RNA in situ) PMID:21267068
- Fzr1: (TS23, RNA in situ) PMID:21267068
- Upk2: (TS23, RNA in situ) PMID:21267068
- Scd3 (stearoyl-coenzyme A desaturase 3): (TS23, RNA in situ) PMID:21267068
- Ltv1: (TS23, RNA in situ) PMID:21267068
- Tm9sf2 (transmembrane 9 superfamily member 2): (TS23, RNA in situ) PMID:21267068
- Iho1: (TS23, RNA in situ) PMID:21267068
- Ttc16: (TS23, RNA in situ) PMID:21267068
- Zfp553: (TS23, RNA in situ) PMID:21267068
- Lepr: (TS23, RNA in situ) PMID:21267068
- Foxp1: (TS22, RNA in situ) PMID:26969076
- Zc3h7a: (TS23, RNA in situ) PMID:21267068
- P3h1 (prolyl 3-hydroxylase 1): (TS23, RNA in situ) PMID:21267068
- Ing4: (TS23, RNA in situ) PMID:21267068
- Cbx1: (TS23, RNA in situ) PMID:21267068
- Adipor1: (TS23, RNA in situ) PMID:15939384
- Tpd52l1: (TS23, RNA in situ) PMID:21267068
- Klf15: (TS23, RNA in situ) PMID:21267068
- Apba2: (TS23, RNA in situ) PMID:21267068
- Col19a1: (TS23, RNA in situ) PMID:21267068
- Fgfrl1: (TS23, RNA in situ) PMID:21267068
- Brpf3 (bromodomain and PHD finger containing, 3): (TS23, RNA in situ) PMID:21267068
- Slc22a6 (solute carrier family 22 (organic anion transporter), member 6): (TS23, RNA in situ) PMID:21267068
- Fam174b: (TS23, RNA in situ) PMID:21267068
- Suz12: (TS23, RNA in situ) PMID:21267068
- Mvk: (TS23, RNA in situ) PMID:21267068
- Grem1: (TS23, RNA in situ) PMID:21267068
- Clint1: (TS23, RNA in situ) PMID:21267068
- Gask1a: (TS23, RNA in situ) PMID:21267068
- Dlgap2 (DLG associated protein 2): (TS23, RNA in situ) PMID:21267068
- Plod2 (procollagen lysine, 2-oxoglutarate 5-dioxygenase 2): (TS23, RNA in situ) PMID:21267068
- Tram2: (TS23, RNA in situ) PMID:21267068
- E330013P04Rik (RIKEN cDNA E330013P04 gene): (TS23, RNA in situ) PMID:21267068
- Mapk8ip2: (TS23, RNA in situ) PMID:21267068
- Ccn2: (TS23, RNA in situ) PMID:21267068
- Frzb: (TS23, RNA in situ) PMID:21267068
- Clca3a1: (TS23, RNA in situ) PMID:21267068
- Scube3: (TS22, RNA in situ) PMID:17258941
- Cnot7: (TS23, RNA in situ) PMID:21267068
- Tut7 (terminal uridylyl transferase 7): (TS23, RNA in situ) PMID:21267068
- Cspg4: (TS23, RNA in situ) PMID:21267068
- Tnfsf12: (TS23, RNA in situ) PMID:21267068
- Kank1: (TS23, RNA in situ) PMID:21267068
- Pou3f4: (TS24, immunohistochemistry) PMID:9667433
- Kdelr3: (TS23, RNA in situ) PMID:21267068
- Qki: (TS23, RNA in situ) PMID:21267068
- Tcam1: (TS23, RNA in situ) PMID:21267068
- Gxylt2: (TS23, RNA in situ) PMID:21267068
- Tsga10ip: (TS23, RNA in situ) PMID:21267068
- Cit: (TS23, RNA in situ) PMID:21267068
- Tmem25: (TS23, RNA in situ) PMID:21267068
- Tspan3: (TS23, RNA in situ) PMID:21267068
- Tgfa: (TS23, RNA in situ) PMID:21267068
- Arf4: (TS23, RNA in situ) PMID:21267068
- Nans (N-acetylneuraminic acid synthase (sialic acid synthase)): (TS23, RNA in situ) PMID:21267068
- Vasn: (TS23, RNA in situ) PMID:21267068
- Eme1: (TS23, RNA in situ) PMID:21267068
- Dad1: (TS23, RNA in situ) PMID:21267068
- Adrm1: (TS23, RNA in situ) PMID:21267068
- Itpr3: (TS23, RNA in situ) PMID:21267068
- Arhgap27: (TS23, RNA in situ) PMID:21267068
- Emp3: (TS23, RNA in situ) PMID:21267068
- Cenps: (TS23, RNA in situ) PMID:21267068
- Slc35b2: (TS23, RNA in situ) PMID:21267068
- Ca13: (TS23, RNA in situ) PMID:21267068
- Gfpt2: (TS23, RNA in situ) PMID:21267068
- Fbln1: (TS26, immunohistochemistry) PMID:8850569
- Cd44 (CD44 antigen): (TS23, RNA in situ) PMID:21267068
- Tnfsf4: (TS23, RNA in situ) PMID:21267068
- Tmc5: (TS23, RNA in situ) PMID:21267068
- Gpr19: (TS23, RNA in situ) PMID:21267068
- Fbln2: (TS21, RNA in situ) PMID:8850569; (TS23, RNA in situ) PMID:21267068; 1 more
- Peli2: (TS23, RNA in situ) PMID:21267068
- Unc5c: (TS23, RNA in situ) PMID:21267068
- Gpa33: (TS23, RNA in situ) PMID:21267068
- Il17rc: (TS23, RNA in situ) PMID:21267068
- Papss2: (TS23, RNA in situ) PMID:21267068
- Arnt: (TS25, RNA in situ) PMID:12502753
- Fancm: (TS23, RNA in situ) PMID:21267068
- Pycr1: (TS23, RNA in situ) PMID:21267068

Further genes annotated to more specific terms (1):
Nefl

Identifier: EMAPA:17683
Parent terms: part of chondrocranium; part of temporal bone
Child terms with annotated genes: temporo-mandibular joint primordium (5)
